SMIM5
Homo sapiens, miEAA, NPInter mature

microRNAs (3):
- hsa-miR-491-3p
- hsa-miR-423-5p
- hsa-miR-138-2-3p
